Set: Spinal Dysraphism
Species: Homo sapiens
Database: Harmonizome dataset HuGE Navigator Gene-Phenotype Associations
Description: OMIM mapping confirmed by DO. [LS]. (Human Disease Ontology, DOID_1089)
Set type: phenotype
Association: gene-phenotype associations by automated GWAS curation
Measurement: genetic association by text-mining

Genes (103):
- ABCG2 (ATP binding cassette subfamily G member 2 (JR blood group))
- AHCY (adenosylhomocysteinase)
- ALDH1L1 (aldehyde dehydrogenase 1 family member L1)
- ALX1 (ALX homeobox 1)
- AMD1 (adenosylmethionine decarboxylase 1)
- AMT (aminomethyltransferase)
- APEX1 (apurinic/apyrimidinic endodeoxyribonuclease 1)
- ATIC (5-aminoimidazole-4-carboxamide ribonucleotide formyltransferase/IMP cyclohydrolase)
- BHMT (betaine--homocysteine S-methyltransferase)
- BHMT2 (betaine--homocysteine S-methyltransferase 2)
- BRCA1 (BRCA1 DNA repair associated)
- CARM1 (coactivator associated arginine methyltransferase 1)
- CBS (cystathionine beta-synthase)
- CDKN2A (cyclin dependent kinase inhibitor 2A)
- CELSR1 (cadherin EGF LAG seven-pass G-type receptor 1)
- CFL1 (cofilin 1)
- CHKA (choline kinase alpha)
- CITED2 (Cbp/p300 interacting transactivator with ED-rich tail 2)
- COMT (catechol-O-methyltransferase)
- COQ3 (coenzyme Q3, methyltransferase)
- CREBBP (CREB binding lysine acetyltransferase)
- CTH (cystathionine gamma-lyase)
- CUBN (cubilin)
- CYP26A1 (cytochrome P450 family 26 subfamily A member 1)
- CYP26B1 (cytochrome P450 family 26 subfamily B member 1)
- CYP26C1 (cytochrome P450 family 26 subfamily C member 1)
- DHFR (dihydrofolate reductase)
- DNMT1 (DNA methyltransferase 1)
- DNMT3A (DNA methyltransferase 3 alpha)
- DNMT3B (DNA methyltransferase 3 beta)
- EP300 (EP300 lysine acetyltransferase)
- ERCC2 (ERCC excision repair 2, TFIIH core complex helicase subunit)
- FOLH1 (folate hydrolase 1)
- FOLR1 (folate receptor alpha)
- FOLR2 (folate receptor beta)
- FOLR3 (folate receptor gamma)
- FPGS (folylpolyglutamate synthase)
- FTCD (formimidoyltransferase cyclodeaminase)
- GAMT (guanidinoacetate N-methyltransferase)
- GART (phosphoribosylglycinamide formyltransferase, phosphoribosylglycinamide synthetase, phosphoribosylaminoimidazole synthetase)
- GGH (gamma-glutamyl hydrolase)
- GNMT (glycine N-methyltransferase)
- HLA-DQB1 (major histocompatibility complex, class II, DQ beta 1)
- HLA-DRB1 (major histocompatibility complex, class II, DR beta 1)
- HLA-DRB3 (major histocompatibility complex, class II, DR beta 3)
- HLA-DRB4 (major histocompatibility complex, class II, DR beta 4)
- HLA-DRB5 (major histocompatibility complex, class II, DR beta 5)
- HSPA8 (heat shock protein family A (Hsp70) member 8)
- ICMT (isoprenylcysteine carboxyl methyltransferase)
- IRF6 (interferon regulatory factor 6)
- ITPK1 (inositol-tetrakisphosphate 1-kinase)
- LEP (leptin)
- LEPR (leptin receptor)
- LRP6 (LDL receptor related protein 6)
- MAT1A (methionine adenosyltransferase 1A)
- MAT2A (methionine adenosyltransferase 2A)
- MAT2B (methionine adenosyltransferase 2 non-catalytic beta subunit)
- MGMT (O-6-methylguanine-DNA methyltransferase)
- MSX1 (msh homeobox 1)
- MTHFD1 (methylenetetrahydrofolate dehydrogenase, cyclohydrolase and formyltetrahydrofolate synthetase 1)
- MTHFD2 (methylenetetrahydrofolate dehydrogenase (NADP+ dependent) 2, methenyltetrahydrofolate cyclohydrolase)
- MTHFR (methylenetetrahydrofolate reductase)
- MTHFS (methenyltetrahydrofolate synthetase)
- MTR (5-methyltetrahydrofolate-homocysteine methyltransferase)
- MTRR (5-methyltetrahydrofolate-homocysteine methyltransferase reductase)
- NAT1 (N-acetyltransferase 1)
- NAT2 (N-acetyltransferase 2)
- NDOR1 (NADPH dependent diflavin oxidoreductase 1)
- NNMT (nicotinamide N-methyltransferase)
- NOS1 (nitric oxide synthase 1)
- NOS2 (nitric oxide synthase 2)
- NOS3 (nitric oxide synthase 3)
- OGG1 (8-oxoguanine DNA glycosylase)
- PADI4 (peptidyl arginine deiminase 4)
- PAX3 (paired box 3)
- PCMT1 (protein-L-isoaspartate (D-aspartate) O-methyltransferase)
- PCYT1A (phosphate cytidylyltransferase 1A, choline)
- PDGFRA (platelet derived growth factor receptor alpha)
- PEMT (phosphatidylethanolamine N-methyltransferase)
- PON1 (paraoxonase 1)
- PRMT1 (protein arginine methyltransferase 1)
- PRMT2 (protein arginine methyltransferase 2)
- RAC2 (Rac family small GTPase 2)
- RFC1 (replication factor C subunit 1)
- RNMT (RNA guanine-7 methyltransferase)
- SARDH (sarcosine dehydrogenase)
- SCRIB (scribble planar cell polarity protein)
- SHH (sonic hedgehog signaling molecule)
- SHMT1 (serine hydroxymethyltransferase 1)
- SLC19A1 (solute carrier family 19 member 1)
- SLC2A1 (solute carrier family 2 member 1)
- TBXT (T-box transcription factor T)
- TCN2 (transcobalamin 2)
- TFAP2A (transcription factor AP-2 alpha)
- TK1 (thymidine kinase 1)
- TP53 (tumor protein p53)
- TRDMT1 (tRNA aspartic acid methyltransferase 1)
- TXN2 (thioredoxin 2)
- TYMS (thymidylate synthetase)
- UCP2 (uncoupling protein 2)
- VANGL1 (VANGL planar cell polarity protein 1)
- XRCC1 (X-ray repair cross complementing 1)
- XRCC3 (X-ray repair cross complementing 3)
